Organism: Homo sapiens
Source: Harmonizome dataset ChEA Transcription Factor Binding Site Profiles
Set type: transcription factor binding site profile
Association: gene-transcription factor binding site profile associations from low-throughput or high-throughput transcription factor functional studies
Measurement: association by data aggregation

Genes (1356):
DOT1L, BRCA2, WDFY4, ATP2A3, DHX8, FAM50B, ST3GAL3, TEX28, RPS18, ARPC3, SLC66A1, CEP89, RPS19, MGA, CAMK2B, RCAN1, C17orf67, CDK11A, SDHD, SLC7A14, RABGAP1, CSNK2A1, FKBP9P1, CPLX2, IGF1R,
HIC2, RYR2, CD58, TNFRSF21, FLJ42627, SULF2, SLX4, OCIAD2, NOS1, RTN4RL2, MRPS18B, GRIN2A, RTTN, MANBAL, RPS25, PLA2G15, EPS8L3, SLC7A7, FGD6, ZNF608, DOCK8, DCHS1, FOXO3, MOB1B, COMT,
TM9SF4, BCL2L11, EIF3H, TPM3, GALE, PMPCA, XPO7, COLGALT1, DDAH2, FGD2, ARHGEF12, TM2D1, PPM1F, ATCAY, CD300A, SPTBN2, CCDC6, NSL1, C1orf198, RPS15, ZNF33B, MS4A15, MRTFA, PTPN12, CEP295,
PTPN23, RPS6KC1, RAB11FIP4, E2F4, KPNA6, PROS1, SLC67A1-AS, ZNF485, ABRAXAS2, CDKL3, SRRT, STYXL1, KALRN, RAP1GAP, ADORA3, ANKRD17, DHRS4, GALNT7, NFKB1, SORBS1, ICAM1, CDK11B, COL15A1, COLEC12, COL6A5,
MCM7, TMC5, ATXN1, PIK3CD, PIK3CB, PEX6, DNALI1, LOC286367, FBXW10, LMLN, ESAM, DOCK11, CPED1, SGK3, MTCL2, H2BC18, PPTC7, PDIA3, POTEE, KIF26B, TTC7B, CMKLR1, PCK2, PNPLA7, DRAM1,
FAM90A1, SHB, E2F3, CASP8, ZFPM1, ZNF512, MOB3A, SUPT4H1, MACF1, LPCAT2, RGS19, R3HDM4, SRFBP1, ABCC4, LYRM1, ANKRD40CL, BCR, DOK3, PDCD6, UBAP2L, DLGAP1, TIMM8B, ADGRL1, ABCG1, VSIR,
RAB31, MYO7B, GMIP, RPS3, ACSM2A, RTN4, AIG1, SLC67A1, RUNX1, ERAP2, NOD2, RALB, EMILIN2, NADK, BOLA2, COX6A1, GDE1, OBI1, GNG7, CUEDC1, VPS25, NRCAM, FAM131B, CACUL1, VPS52,
FCGR1CP, PPP1R18, MBNL1, CTIF, OSBPL3, DUSP5, LGALS9, DIP2C, TCN1, EML6, ARFRP1, NBPF20, RNF111, TRIM8, IGDCC3, TMEM131L, ZNF93, TRIM26, NUP214, ARHGAP24, LRCH4, HRH1, PRPF4, TOP1, ZNF507,
ACTN4, POM121L9P, NCAPG2, DNMBP, IK, UNC93B1, SLC30A6, LINC00518, ZNF789, DPP6, HMCN1, ARHGEF6, TOGARAM2, MYO1B, OAZ2, PKN1, KLF7, TMEM53, FRMPD1, POR, CACNB2, TENT2, EFNB2, CSNK1A1, NARS2,
ANKRD55, NRBF2, HDAC5, AURKAIP1, CDC42, VAT1L, COLGALT2, CDK19, FBLN1, DIRC3, TOX2, IRF2BPL, RAB18, YIF1B, CAVIN2, ASH2L, POM121L8P, MPRIP, BTBD1, LRP10, MYO9B, FBXO21, ZNF225, RNF216P1, ARPC5,
ZNF322, PHTF2, ADGRD1, LDLRAP1, TMBIM1, NBR2, SHCBP1, ARPP19, ARHGEF2, KLF9, TESPA1, RPS6KA1, TNNT1, ZNF788P, SPOP, SLC2A1, KDM4C, CNPY3, SNX25, DCUN1D4, ALKBH8, GOLGA3, NUP210, CORO1A, AGFG2,
ZMIZ1, SMAD2, RUNDC1, MAP7D1, MAFG, ZGPAT, ARAP3, RHEX, STK4, FBXO27, STAG3L3, LOC648691, RGS10, CTR9, SMAD6, CARD9, ZNF710, SNRPD2, OFD1, IFT140, NCEH1, ZNF366, SRPK2, POM121L1P, FCGR1A,
TECPR1, AGTRAP, PRDM4, C4orf33, MYD88, RRP12, LINC01588, FRG1, ADAMTS3, SLC29A1, CDK5RAP2, APOBEC2, JARID2, TBL1X, TMEM191A, CSMD2, TATDN1, CFAP276, XPNPEP2, CASP9, MECR, EFTUD2, HECTD1, NET1, LIPC,
PLEKHA7, SLC44A5, SERHL2, RBM47, FAM107B, RASGRF2, ALG1L2, ARHGAP6, RAB7A, INTS4, FERMT3, OLFML2B, ALG1, POLB, RDH11, FAM114A2, UHRF2, GLIPR1, TAF7, KCMF1, DET1, ITFG1, ST8SIA5, FAM171A1, ALDOA,
SMIM15, SYTL3, GAB1, DGKG, CYTOR, DCAF13, POLR2J, GRAP2, AFG2B, LIMS1, EPN2, ID3, NCF1, DIP2A, TIMM23, ANKRD6, TRIM34, PALD1, CDIP1, GALNT18, JAK1, RSBN1L, ABCA8, ZNF766, GATAD2A,
ZNF321P, NAIF1, PMFBP1, POLH, TCF12, LARS2, CFP, RBM34, AP2S1, IGFBP4, KCNN1, AGPAT4, CCT5, MAN1A1, KRT9, LTAP1, CLCN4, RNU5E-1, SAYSD1, ST6GAL1, DSC2, ZMAT4, ZSWIM6, FAM157B, PRKN,
SPEN, OVCH1, SNX22, DGCR2, EXOC7, PHACTR3, SEPTIN9, IQSEC1, CMTM4, SLC1A5, TOGARAM1, SFTPD, DPYSL2, IRAG1, SELPLG, CAB39, FAM241A, GALNT2, DGCR6L, PSD3, ANK1, ENTPD7, DOCK2, KIAA0513, BAZ2B,
PTPN22, FRAS1, IRF5, PLXNA2, PTPN18, CHST2, POLD4, TRIP10, DOCK9, SPAG17, PARP10, PML, SP110, BBS4, POM121L10P, PLEKHO2, COL4A2, STX7, NDRG1, SGMS1, FOXJ2, ARMC5, CCDC61, TNRC6B, TMC2,
ANKRD28, HSPG2, MCCC1, TMEM182, FIG4, ARSB, ANXA7, GRIN2D, RAD51, PMS2P2, FER1L5, TEX11, VMA22, ARSG, POLR2J2, LCP2, PRAG1, RABGEF1, RXRA, YWHAG, MBOAT7, ASRGL1, EPB41L1, RANBP9, LAMTOR2,
PPM1J, FBXW10B, IDE, NDUFB9, NAT1, TRPT1, CMIP, RUMY4, LDHD, SLCO2B1, PRAME, SCARNA2, LINS1, HCST, CCDC57, ISG20L2, ZNF521, TMEM243, EIPR1, CFAP251, SOX6, CHKA, IKZF1, TSHZ2, GARRE1,
KCNQ1, TOR1B, FRG1BP, CNOT8, ENTREP3, LUZP1, KCTD5, LLGL2, PIBF1, RAC2, VNN2, GFOD1, RPL37, BID, TUBGCP2, BMERB1, FKBP1A, PPARD, TRAPPC14, SPRED2, CMC1, ASAP2, OSBPL9, ITSN2, NSMAF,
LINGO3, CENPC, ZNF396, ABT1, PREX1, FBXW8, LSAMP, ZNF445, SH3BP5, STAG3L2, AGBL2, USP10, KIAA0040, PPFIBP2, CTNNA2, APOC4, PILRB, PNKD, LIN7B, SPSB1, YDJC, KIF20A, ECHDC1, MUC12, FAM227B,
FSIP1, FRMD8, ASB13, HTRA1, EFCAB14, UNC45B, ACSBG2, PBK, LY86, MCL1, POLR2J4, TOR1AIP1, LAMTOR4, PTRHD1, ACKR2, PTAFR, PDPK1, PHC2, PSEN1, HPS5, RCC2, PMS2P1, AMN1, RIMBP3B, LDB1,
AIFM1, CR1, CHP1, LUZP6, FAM13A, MPV17, RBM20, ELK3, CSF1R, EPS8L2, AP4E1, WNT3A, STRN4, TGM3, SPIDR, INPP5B, MARCHF7, FAM204A, POLR2J3, PDXK, OSTF1, NTRK1, GP6, FARS2, PCF11,
MRTFB, NIBAN1, WASH2P, ATP6V0B, CASP2, SCRT2, UBE2S, ZNF484, MED15, TIMP3, BBS10, MET, FNTA, CDCP1, ANP32A, AP2M1, ADAP1, TCEA3, APOO, RSL1D1, ICA1, ANK3, PRMT3, ARHGAP27P1, CD33,
IQGAP2, MCF2L2, LYVE1, BOLA2B, DECR1, DPY19L1, ESPN, CLNK, ENG, UFL1, VRK3, RNASEK, IPCEF1, SNX10, RDH12, TACC1, DAB1, GPRC5A, TIMP2, HNRNPF, LGR5, TTC39A, RP2, PHLDB1, NFYC,
PODXL2, AMPH, NR1H3, IRF1, RAB20, ZP3, PPP1R14C, UGGT1, NMT1, ELOVL6, FBXO38, EHD4, CFL1, CHRNA10, RAB6C, TFB2M, PLAC1, MFN2, ARHGAP26, KCNIP1, SCG3, SKI, ACTN2, UNC5B, ELMO1,
PGGT1B, EFCAB12, GTF2H1, LOC220729, ARIH1, BROX, RFC5, ALK, TUBGCP3, CNKSR3, PCNP, BACH2, KLF16, FOXR1, PKNOX2, TOMM40L, SKAP1, ELOVL7, FBXO34, ELOVL1, ACTR2, SNX29, RAB3GAP2, RHOC, NCKAP1L,
GLS, AKAP9, SFMBT1, ZDHHC14, MAX, APC2, TMEM51-AS1, DYNLT2, LPIN1, CYTH4, CCDC137, CAMK2D, DPF3, KAT8, NUDT22, CAPZB, IKZF4, NAAA, SUPT3H, IPO9, ADGRE5, RAP1GAP2, DOP1B, ADAMTS6, YRDC,
GRIA3, AHI1-DT, UBR5, ARRB1, LINC01465, EIF3M, SSH3, BLTP3A, TMEM140, PAX7, PLBD1, POLD1, NEK8, MORC3, FILIP1L, BANF1, FGD5, SEL1L2, CCRL2, ITCH, ATG5, SIGLEC9, SND1, ATP2B2, TCF7L2,
CRCP, TRAPPC9, RHOQ, GPANK1, PKIB, ARHGAP22, SLC25A29, ARPC2, KIF5B, PPP1R7, HAPLN4, HIVEP3, SRC, SNX30, FAM157A, STK11IP, PTPRN2, SELENBP1, PRCP, SEPTIN6, CRTC1, WIPI1, ELP2, PLEKHA2, ACTR3,
LYN, AFF3, PITPNA, ARHGAP10, S100Z, ASL, PIGR, TPD52L1, YWHAZ, HDDC2, PLOD1, MAP3K8, PHACTR1, PHF20, EXOG, SLC43A2, NCLN, CD4, CD53, TNFRSF1B, SLC35C1, MX2, NKTR, CDH12, RNF216,
ATXN7L1, SLC41A2, FLNC, TUSC3, SDK1, TADA3, AMPD3, MIDEAS, PLA2G2C, SCIN, ACAA1, MS4A3, CNST, KDM6B, FGGY, ERF, DHDDS, NFIC, SMPD3, ARAP1, PCMT1, SIAE, PDE7A, ZNF876P, PPRC1,
SPARC, PLEKHM2, CARINH, APOBR, TCAF2, EVL, AHI1, MAPRE2, NOS3, OSBPL11, C1orf122, MTPN, ZNF675, AP3B1, AP2A1, ANO10, ADK, EFHD2, PHC3, RCN3, VAPA, RPL36A, FKBP9, TYW1, SLC25A32,
WWOX, USP34, CABP1, ASIC2, PKIG, NOTCH2NLA, PATZ1, TMEM253, IMMP2L, CDK5RAP3, CYFIP2, LINC01590, LYSMD2, ESPNP, CEACAM21, CRACR2A, NUP155, TRIM6-TRIM34, SPMIP3, PACC1, GALNT8, WASHC2A, DGAT2, TRANK1, NUDT3,
PRKCH, ZNF655, ZNF646, LRP11, HECW2, TALDO1, MAP2K5, SCARA5, TMEM45B, IPO11, KCNK12, ANO6, MIS18BP1, TGFBRAP1, DAZAP2, CCDC136, PARVB, PTPRJ, TPTEP1, MANBA, RINT1, IQGAP1, RUMY2, NUP35, ARHGAP25,
RCOR1, EFCAB13, SLC3A2, CELF2, SDHAP2, NAV2, URB1-DT, TIGD3, CD99, ENTR1, DAPK1, QRICH2, CRKL, RANBP1, DENND1A, LOC728613, SUSD1, ASAP1, ZNF219, SSC4D, HIGD2B, MAN2C1, VAV1, MTF1, COLQ,
DSTYK, DCUN1D1, REM2, DHFR, PDE4DIP, LANCL2, MAN1C1, RPL28, GKAP1, POLR3B, WDR70, SCNN1A, KRT18, MTOR, LRP6, ASXL1, ZFPM2, POMT1, MGST2, FLJ36000, SWI5, HHIPL1, INSRR, NOTCH1, CCDC190,
ZNF609, CCDC126, LMBR1, JMJD1C, HEATR6, NDOR1, CD2, ATG16L2, SIPA1L3, TMPPE, DGLUCY, DYNLL1, SPINT1, PRODH2, MKLN1, SMG6, VPS13D, TCIRG1, DNASE2, NUMB, RAB5C, MTMR2, ADAP2, FKBP15, RASGRP4,
NOTCH2, MAML1, ANKRD13A, LSM2, ALDH2, TNNI3, ZNF232, VPS54, ERMARD, KSR1, NCF4, PARG, NBR1, NPAS3, PDLIM7, DHRS9, PPCDC, NIPAL3, TTC32, SECISBP2L, RPRD2, METTL8, EHMT1, CTSE, SRBD1,
SWAP70, ENPP7, ANLN, ITLN2, ITPR2, GGT5, FCN3, SMAGP, DGUOK, GPR68, HIPK2, LSM5, RPS11, ZFAND2A, BTG1, RHOBTB1, FTL, SDHAP1, IGF2R, CTSS, SCIMP, TBC1D22A, RASSF5, BFSP1, FABP6,
CTCFL, SUV39H1, AMBRA1, POC5, ZNF235, KIAA1549, DTX2, SRGAP2, ARID1A, CELSR2, MVB12B, SYN3, SCPEP1, ZCCHC14, SLC39A7, IRF7, FER1L6, RAB3IL1, PDLIM4, RELN, TNIK, FCGR1BP, ADAMTS14, RIMBP3C, MYOM1,
KIFC3, PEX14, MYB, PRKAR2B, VTN, TPTE2, ZNF385A, GRAMD2A, TADA2A, SCUBE1, ZNF182, ART3, BCL2L1, KCNC1, GAB3, SLC66A1LP, FSD2, HYDIN, NFAM1, TMEM217, PAX8, GPN2, LMOD1, COL25A1, TMCO1,
HNRNPUL1, PSMB3, TMX1, PLEKHH1, ZHX2, USP24, TTC28, TMEM164, RHD, PHF19, MYO18A, ANO4, PCBD2, RPL23, ZC3H18, FLOT1, ING2, MNMIP1, MYLK4, LAMB3, CWC22, ARMH1, INPP4A, BMAL1, SORCS1,
MERTK, NR6A1, TRPM3, TMEM273, TTLL11, NCAM2, S100A11, CREB3L2, PPFIA3, ADAMTSL4, FAM167A, GRB2, FAM120A, LCP1, APBA2, AGPAT1, MAGEA10, CBX5, SMAD3, STAG3L1, GALNT6, P2RY6, PRR14L, EXOSC9, CDH22,
RFFL, EDEM3, SLC6A6, CREB3L1, BAX, TRAPPC4, STAU2, SCGN, SLIT1, MYH9, BPTF, CDC26, HDAC7, ZNF626, RPL41, ACOXL, PTK2B, ODAD4, STAT3, GRK3, GABRR2, TRIM33, ETAA1, HIRA, FER,
STK40, DNTTIP1, VASP, DPYS, SYT2, TRMT2A, FBXL13, MEIS2, OXLD1, ZBTB17, CCDC116, WASH3P, CDH15, TXNRD1, CFAP210, RNF20, RPS24, SLC25A45, CDC14A, ARPC1B, EFHC2, PPIL2, PFDN5, FLT4, CACNA1D,
DCHS2, LAPTM5, TMBIM6, FCGR2C, IER5L, GBGT1, CUX1, ZDHHC3, ALOX5, CCDC12, ADGRB3, IDH2, SLC25A13, SAMSN1, AIF1, EHD1, IRF2, TLK1, CCDC186, LOC100130987, ARNT, RERE, PI4KAP2, GCC2, C6orf132,
CCDC9B, YPEL3, RNF145, P4HA3, PMF1, GNAI2, DNASE1L1, DGKZ, GNAI3, ELF1, NRP2, LAPTM4A, RHEB, DYNLRB2, ACYP2, POU2F1, NFKBIE, LIMD1, ZC3HAV1, ZDHHC6, MAP3K5, PRIM2, PMS2P5, PLCL1, RPL27A,
TRPM1, NFE2L2, KIF18B, PRKCQ, EMP3, VAMP5, SLC25A35, TTLL6, GTF2IRD1, ABCC1, OR2AE1, SLCO5A1, IL10, LINC01816, DTX2P1-UPK3BP1-PMS2P11, KLHL3, ADGRD2, RAI14, UBLCP1, SGPL1, NEAT1, TFG, BAHCC1, SLX1A, CMTR2,
CTNNBL1, FBXL22, KEL, SLC9A2, CBLL1, RUMY1, GLB1, CHMP1B, VTA1, KLHL26, L3MBTL3, RXRB, SEMA4B, GNAL, DELE1, HIP1, FAM120AOS, TGM2, PDE2A, DNAH3, RGL2, CD247, VDR, CABCOCO1, WBP2,
ENTPD3, TRERF1, UBE2E1, ACTR1A, ZNF175, RHOG, BAG6, LRRC8C, PTPN1, SLC68A1, OTULIN, STXBP5, RAB1B, PLXND1, WDR43, PRKAG2, ST8SIA1, SLX1B, PLCG1, GOLGA2, SEPTIN1, FAM20B, NCF1B, PKHD1L1, SACK1D,
RAB5A, CTTNBP2, VPS8, PSMA2, OAF, SLC35F6, UBXN1, FIBCD1, TAOK3, LSP1, CLTB, PLPP3, FNTB, ART1, ORAI3, KLHL28, RAB6A, RPL17, RBM4B, HDAC4, TEAD3, TATDN3, ARHGAP27, UBXN11, MEIS1,
MCUB, LOC154761, GDPGP1, CLASP1, SFXN5, RSBN1, PAFAH1B1, CLEC2L, TACC2, HEXB, AGO1, BCAR4, BTK, BICRA, OAZ1, ZFAND6, NCKAP1, VMP1, FAM120B, F8, OPTN, SRCIN1, CRADD, SSH2, SLC22A23,
WASH5P, ACRBP, AFF1, NRL, TMOD2, CORO7

Set: SPI1-23127762-K562-HUMAN
Study: PMID:23127762
